Organism: Homo sapiens
Source: DSigDB
Evidence: Therapeutic Target Database

Inhibitor (5):
- CHRM1 (cholinergic receptor muscarinic 1)
- CHRM2 (cholinergic receptor muscarinic 2)
- CHRM3 (cholinergic receptor muscarinic 3)
- CHRM4 (cholinergic receptor muscarinic 4)
- CHRM5 (cholinergic receptor muscarinic 5)

Compound: CHEMBL110018
